# positive regulation of astrocyte chemotaxis (GO:2000464)

Organism: Homo sapiens
Source: miEAA, GO Annotations indirect mature

microRNAs (10):
- hsa-miR-532-5p
- hsa-miR-335-5p
- hsa-miR-4539
- hsa-miR-4633-5p
- hsa-miR-618
- hsa-miR-214-5p
- hsa-miR-744-3p
- hsa-miR-4680-5p
- hsa-miR-6514-3p
- hsa-miR-6811-3p
